# Premature Ovarian Failure 23

Organism: Rattus norvegicus
Source: Rat Genome Database disease ontology annotations
Evidence codes: ISO sequence orthology

A disease characterized by female infertility due to reduction of ovarian reserve. Caused by homozygous mutation in the MEIOB gene on chromosome 16p13.

Genes annotated directly (1):
- Meiob (meiosis specific with OB-fold): ISO from OMIM; ISO from ClinVar PMID:25741868

Identifier: DOID:9007561
Synonyms: POF23; primary ovarian insufficiency 23
Parent terms: is a Premature Ovarian Failure, Familial
